Set: NENF
Species: Homo sapiens
Database: Harmonizome dataset Pathway Commons Protein-Protein Interactions
Description: neudesin neurotrophic factor. This gene encodes a neurotrophic factor that may play a role in neuron differentiation and development. A pseudogene of this gene is found on chromosome 12. Alternate splicing of this gene results in multiple transcript variants. [provided by RefSeq, Jan 2009] (NCBI Entrez Gene Database, 29937)
Link: http://www.ncbi.nlm.nih.gov/gene/29937
Set type: interacting protein
Association: protein-protein associations from low-throughput or high-throughput protein-protein interaction data
Measurement: association by data aggregation

Genes (31):
SND1, IGBP1, SARS2, SPTAN1, UBC, RPS3A, RPL3, SSR4, RPL32, PRPH, TXNDC5, RPS2, JUP, ILF2, RPL14, MRPL23, RPS8, PPT2, RPS26, CDH2, UQCRH, PTBP3, SUPT5H, CPLX1, TUFM,
PDIA4, RPSA, SPTBN1, MRPL49, CAVIN3, SPAG9
